Organism: Homo sapiens
Source: ChEA3 tissue library, lung
Content: genes co-expressed with the factor in samples of this tissue

Co-expressed genes (300):
CTC-471J1.10, RP3-468K18.5, OR1R1, SUB1P4, RPL12P43, RP11-460N20.7, CTC-559E9.13, SRD5A3P1, RP11-361F15.5, RP11-419M24.4, TRMT112P3, RP11-158L12.2, RPL21P103, AC104843.3, TRAJ8, PFN1P12, RPL36AP55, RPS7P8, AC078899.3, RPL23AP50, RPL38P3, SNRPCP8, AL109927.1, RP11-299J3.6, RPL23AP16,
RPL35AP21, PGAM1P4, TRAJ42, RP11-739N20.3, TRAJ46, CTD-2248H3.1, NOP56P3, RP11-641C17.3, SLC25A1P1, RPL23AP95, GYG1P1, AC007881.4, SHC1P1, DUSP5P2, TRDJ4, RP11-241I20.4, CTA-85E5.6, TRAJ43, RP11-159H3.1, RP11-395P16.1, RPL5P17, HNRNPKP2, RBPJP2, GAPDHP27, RP3-467N11.2,
EEF1GP2, RP11-807C20.2, SMCO2, SPHAR, RNF4, AC073264.10, RPS15AP38, HPS6, GRK6P1, RP11-468H14.1, RP11-331N16.1, TMEM81, SEPTIN14P2, PPP2R5D, TRAJ44, SLC35B2, CD8B2, PPIAL4E, TRAV8-5, HMG20A, SLC61A1, DIPK1C, PFKFB4, TMEM121, ZSCAN21,
RP11-3J10.7, RPL7AP4, TUBB3P1, EIF1P4, TNRC18P2, UCK1, TBCC, EXOC2, VDAC1P6, RAD1P1, KRT18P62, PRSS44P, TRAJ41, USP30, CSTF2T, TRIM27, C1orf105, RP11-529G21.3, PABIR1, WDCP, HMGB1P17, CCR7, RPS3AP29, TRBV11-3, DAXX,
SMG8, TSPYL4, TRBV5-8, ZEB2P1, CTD-2561J22.2, TUBBP10, AC069257.6, INTS5, XRCC6, TRAJ45, PIGO, PDCD2, TUBB, CBLL1, PERM1, RPS2P2, ZNF71, ELOBP2, KLHDC3, ZNF699, ZNF285BP, CD2BP2, AC002398.9, BTF3P2, RP11-480I12.2,
PPIAP16, RP11-266L9.4, ZNF597, CNN2P4, RP11-78H18.2, ZNF134, AC009414.1, ZBTB39, AC008753.3, TRBJ1-4, ITM2C, RP11-24M17.3, NAA30, ZFP1, ATG4D, RPL7AP57, RPL23AP89, PIGC, METTL13, ZNF776, ACTR8, CTB-147C22.3, DCAF7, CDC23, RTL6,
EIF3EP1, OOEP, ATP6V0E2, FANCF, NPM1P10, RP1-102E24.1, MUL1, MAP2K4, RP11-522B15.6, FREY1, PRMT6, RPL7AP34, CDK7P1, AC021016.7, RP11-168J18.6, TCF19, RP11-114H7.1, SLC25A1, AKR7A2, ESS2, AC007238.1, ZNF48, ARPC3P5, ITGB7, RP11-529F4.1,
TRAJ54, SRSF9, USP19, SLC67A2, PYGO2, CTD-2073O6.1, RPA2, PSMB3P2, USP21, AC243756.1, PPIAP33, LDAH, MEN1, TMEM203, BUB3, MINPP1, TWNK, BLOC1S4, TMX2P1, EDC3, MTA2, B4GALT3, TADA1, ZBTB12, ZNF574,
AC090286.2, B3GALT6, FAM217B, RP11-819M15.1, EHMT2, TLE1P1, RANBP6, MAGEF1, TRGV9, API5, PARP4P1, PSMD5, DHX9, HENMT1, HCN3, DOLPP1, MAF1, RMI1, EEF1G, YWHAZ, C1orf216, RNF26, PDCL3P3, BYSL, ZNF79,
HNRNPF, ASB2, TAF5, DBIL5P, CHCHD2P8, TRERF1, ALKBH8, TTLL1, AC012501.3, RP11-316E14.2, HNRNPA1, ATP5F1B, FSBP, POMGNT2, C1QL3, HMGN4, PCGF6, ZKSCAN8, FAM169A, PHF23, PPP1CC, H2AZP1, TRDJ3, QRICH1, PANK1,
GIMAP1-GIMAP5, RPS15AP36, YWHAQ, RP11-125H8.1, ZBTB9, ZNF263, MAP6D1, CDC42P2, RP11-281J9.1, CDH24, APEH, TOX, ACTG1P11, ACTG1P2, IL2RG, ZNF443, SLBP, AC017104.4, THAP1, RP11-526D8.11, RP11-841C19.1, CTD-2218G20.1, ESYT1, AC125238.3, ZBTB33,
CENPL, IP6K1, RBM15B, SEPHS1, POLR2B, RP11-616L12.4, KRT18P21, RP4-612B18.3, DPH2, SLC38A1, FBXO28, TUBB4AP1, TRAJ49, TYW1, PHB1P20, PHF5A, RPL5, RANGRF, CTD-2033A16.2, PARP16, RP11-488L18.6, PTDSS1, CYP2D7, ZNF408, RP11-262M14.2

Transcription factor: ZKSCAN4 (zinc finger with KRAB and SCAN domains 4)
